Organism: Homo sapiens
Source: miEAA, NPInter mature

microRNAs (60):
hsa-miR-105-3p hsa-miR-125a-3p hsa-miR-125b-2-3p hsa-miR-125b-5p hsa-miR-1294 hsa-miR-1301-3p hsa-miR-1304-5p hsa-miR-1306-3p hsa-miR-1321 hsa-miR-143-3p hsa-miR-149-3p hsa-miR-15a-3p hsa-miR-15b-3p hsa-miR-15b-5p hsa-miR-16-1-3p hsa-miR-1827 hsa-miR-184 hsa-miR-185-3p hsa-miR-186-3p hsa-miR-193b-3p hsa-miR-195-3p hsa-miR-196b-3p hsa-miR-199a-5p hsa-miR-199b-5p hsa-miR-19b-1-5p
hsa-miR-205-3p hsa-miR-208a-3p hsa-miR-208b-3p hsa-miR-2278 hsa-miR-23b-3p hsa-miR-25-3p hsa-miR-31-3p hsa-miR-3173-3p hsa-miR-330-3p hsa-miR-362-5p hsa-miR-424-3p hsa-miR-4274 hsa-miR-4306 hsa-miR-4316 hsa-miR-4644 hsa-miR-487a-3p hsa-miR-490-3p hsa-miR-494-3p hsa-miR-495-3p hsa-miR-497-3p hsa-miR-499a-3p hsa-miR-500b-5p hsa-miR-503-5p hsa-miR-513b-5p hsa-miR-520d-3p
hsa-miR-520d-5p hsa-miR-524-3p hsa-miR-525-3p hsa-miR-5688 hsa-miR-6088 hsa-miR-625-3p hsa-miR-646 hsa-miR-654-3p hsa-miR-93-3p hsa-miR-936

microRNA set: NPM1
